Organism: Homo sapiens
Source: GenCC gene-disease validity submissions

Genes (1):
- TNNI3K (TNNI3 interacting kinase): strong (autosomal dominant, PanelApp Australia) PMID:29355681 PMID:30010057

Disease: cardiac conduction disease with or without dilated cardiomyopathy 1
Identifier: MONDO:0700388
